TLE3 (TLE family member 3, transcriptional corepressor) (part 6 of 6)
Homo sapiens, GTRD 20.06

Method: at least one ChIP-seq meta-cluster of the factor in the promoter, -1000 to +100 bp from the transcription start site

Bound genes, continued:
ERG, SLCO4C1, ENSG00000279205, HCFC2, ZNRF3-AS1, EPHX1, DYNC1I1, NPLOC4, SYTL1, SNX9, TIGD2, NPEPPSP1, RGMB-AS1, RTL9, CYP26A1, PIM2, TRAF6, KLRC2, ENSG00000258998, DET1, ITGB1-DT, ENSG00000241362, LOC124900229, FBXL2, DNASE1,
LINC00473, ENSG00000279123, MIR550A3, CEP295, AFF4-DT, DENND4C, ENSG00000228700, CHRM1-AS1, ENSG00000258993, CD37, CEP170, ELF2, NCF2, GARS1, REEP6, EFNB1, CSTF3-DT, CCDC159, PCK1, ULBP1, ENSG00000257649, LINC02846, RPL4P6, AL392083.1, RN7SL346P,
LNCMB2, RASGRP3, AC021785.1, NOL8, SUGCT, MYRIP, SIRAL2, BMS1, STX8, DLL4, SUN3, SCARB2, IQCN, TBC1D8B, NPC1, FBLIM1, PTRH1, SLCO2A1, CTNNA1-AS1, TMED7, ARSA, CST6, RPL21P92, MARVELD3, RPS15A,
ARK2N, AL731577.1, ENSG00000233885, KRTAP3-1, HGD, CYP3A43, SLC26A11, AC107884.2, LINC01884, CEP350, ASB1, RB1-DT, GATAD2A, BEND3, NOCT, PPP2R1B, MIR4279, ZNF445, GSR, ENSG00000231978, ENSG00000280420, KIF20B, ENSG00000277748, CHTF8, VPS33A,
EPS8, LPIN1, OAZ1, MALT1, ENSG00000259579, ARF4, ADTRP, COMT, ENSG00000237663, LINC02473, SPACA9, ENSG00000254979, CCR3, IQCK, ENSG00000245750, TRAF2, NCSTN, ENSG00000258186, IL33R, STARD3, RPE65, AC009126.1, HS6ST2, ASB15, KIAA0040,
AL121820.2, AC009133.4, NUP153, PRICKLE2, EFEMP2, PPIAP88, TRIOBP, CCDC102A, ENSG00000258381, MIR203A, RIN1, ZFYVE27, SDCBP, ENSG00000272459, ENSG00000272237, NSMCE4A, AC027288.1, AP000781.1, TRAPPC10, ZC2HC1C, SRP14-DT, ENSG00000189145, HAPSTR1, AL356421.2, DAAM1,
MIR549A, ZC3H12B, LINC02193, CCDC69, ENSG00000259275, LINC02115, H2BC13, RAB19, ZNF221, AL110292.1, ENSG00000259078, MDM4, YOD1, CSF1R, IGSF1, ZNF697, PRC1, ENSG00000261071, HDGFL3, SYNJ2, TXNIP, RPL37AP9, SLC25A13, GNAI1, PDIA6,
FECH, EPHB6, LOC105371240, ENSG00000224412, COPB2, ENSG00000215492, DLEU2, TTC36-AS1, AC022364.1, METTL2A, AF107885.2, LINC01941, MIR6841, GADL1, RNA5SP44, SPDYA, GPBP1, CHFR, LINC00901, AC034102.4, GARNL3, ARHGEF28, PRRG2, SACK1A, NCSTNP1,
ATOSA, MYO10, FCAR, C2CD3, DUSP19, LDLR, CD22, ATP6V0A1, ANGPTL4, C1orf162, NKX2-2, FOXA1, LOC100420680, RNF39, LINC01907, AC022211.3, METTL25, SARAF, UBA1, TRAV7, ADGRG3, ENSG00000234569, HTR3A, HM13-AS1, ENSG00000277269,
MIR210, MIR6821, AC010280.1, CXCR3, SMARCAL1, MTMR4, STRN3, MAP3K13, ENSG00000198948, MED28-DT, AMPH, KPNB1, ENSG00000227803, AL049651.2, PIAS1, RTBDN, DEFB113, ENSG00000280252, SOD2, ABI2, SPATA13, ENSG00000275630, CA13, ENSG00000281162, AARD,
DOCK6, AC079834.2, LINC00620, ZNF181, ARPC5, IRX3, ENSG00000199622, FAM133B, KCNH6, LINC03015, MIR5089, AATF, SLC2A6, RNU11-2P, MRPL2, PPP1CC, TLCD3A, SNHG35, PPP1R14B-AS1, NTNG1, CCDC198, ENSG00000257135, BMS1P4, PEAK1, PLB1,
ENSG00000238123, ENSG00000225880, BORCS7, ENSG00000283000, NDUFS2, IL1A, ZKSCAN1, MSC, REL-DT, ZEB2, SPINT1, AFDN, PPP2R2C, HHAT, OR10S1, ENSG00000241305, ENSG00000278998, CTH, RAPH1, AL358933.1, SMIM30, PRKAR2A-AS1, ENSG00000258611, KANK1, SLC50A1,
MT-TH, AL034374.1, ENSG00000259712, HID1, CXXC1, ENSG00000235420, NOD2, UBQLN2, MAGEB1, NEUROD4, NCBP2L, AL022315.1, ENSG00000173867, ENSG00000253603, CFAP206, M1AP, ENSG00000234604, SLIRP, ENSG00000283189, PLPP1, ENSG00000232480, GAS6, SYPL1P2, AL033379.1, RAP2C,
ENSG00000225711, MIR942, SLMAP, ENSG00000244879, SNORA50C, NEK2, PART1, NUDT3, DNAJC11, AC128709.1, RPL9P12, IGHVIII-47-1, GTF3C3, GLIS2-AS1, COIL, SRRM1, SLC35F3, ENSG00000261437, TRAJ7, MED4, MORC4, NEMP2-DT, FANCB, RBPJ, CISH,
INTS2, C11orf52, IST1, RPL30P3, GMPR, CRIM1, LOC124902108, ENSG00000115239, CTDSP1, ENSG00000279431, COA1, AC092807.3, AL162386.2, AC106037.3, KRT80, PI4KA, THRB, BIRC2, AC091179.1, SLC1A2, PRAME-AS, ZNF384, MMP3, ENSG00000279362, ENSG00000244541,
CSF2, PAPLN, ZMPSTE24, PGK1, AC009127.1, RAET1E-AS1, ENSG00000270541, LSR, LINC00339, MLYCD, ENSG00000279602, SECISBP2L, LRPAP1, FAM9B, RNVU1-21, AL596094.1, KLK6, SCAT2, LINC01482, SP100, AP005120.1, SPON2, H4C12, OTUD1, RPRD1A,
FABP3, SMG7-AS1, ARFGEF1, LINC00364, PIPOX, ODAPH, BLVRA, SAMD11, GSTA3, CELSR3, ENSG00000277427, LINC02722, TSHZ2, TPM4, ENSG00000257221, ZNF217, RPL32P30, RNU6-293P, NIPSNAP1, SPINT2, WIZ, EEIG2, ENSG00000282774, ALCAM, MKLN1,
SHC4, VWA1, WRN, MARCHF8, ZFAND3-DT, MICA, FARS2-AS1, AC005703.4, OR4K2, FUT8, AEBP2, COG7, CHD1L, ANXA3, TESK2, ENSG00000248846, DIMT1P1, ELOA, STT3A-AS1, HSBP1L1, UNC13B, ANKRD44, USP10, ENSG00000213160, NR1H2,
HIST1H3B, SHISA5, AC027801.1, EBAG9, MED20, FAM13B, TUT4, LINC02747, RPL21P67, GNG12, B3GNT2, SLC7A7, AC069234.1, AC005703.1, CLTCL1, AL158847.1, GSEC, GNA15-DT, KHDRBS3, TIMM22, MPP3, SERPINB6, ENSG00000226441, NTSR1, AC108449.2,
PLA2G4C, ENSG00000235857, PER1, CFTR, ENSG00000283590, ENSG00000283619, IKBKG, MIR6782, CLEC4OP, PRUNE2, RPL23, RPL21P40, PSD3, ADM2, IBA57-DT, DOCK8, ENSG00000265758, COPS4, DDI2, MACIR, WDR36, MISP, TES, RNF175, SEC61A1,
AL590666.3, ZNF516-AS1, PGS1, HNRNPUL1, BPTF, TCF12, KLC1, AC007250.1, MPLKIP, AC100827.4, MREG, KCNJ13, ENSG00000216775, SQSTM1, ENSG00000233440, LOC390332, RPUSD2, AP004609.1, ZFAT, ENSG00000223813, TESMIN, AC012588.1, LMO4, UBTF, TNFSF13,
ANKDD1B, TMED5, SKIL, EHF, TSPAN17, RDH13, RAB17-DT, NMD3, ENSG00000279621, ABT1, BMP8A, AKNA, CLCN6, ZNF740, LOC651644, FAM174B, RPL7P29, HERC3, MIR3935, PIK3R4, NOMO3, MARCHF3, ADGRF4, KIF2A, RPP14,
RNU7-80P, SNHG28, ZBTB20-AS3, ENSG00000268564, LINC02122, GPR137C, MAFK, ITPRIP, BFAR, RNU6-1195P, CYP11A1, RFX1, OSGIN1, KMT2B, METAP2, CROT, ZNF774, TM4SF1-AS1, NRG4, PTMA, PHYHD1, ACSBG1, CTXND2, FAM151B, MRTFA,
AC135507.1, ENSG00000230593, ZNF7, SOX13, CYP2R1, CHAC1, IL13RA1, PLEKHA1, ENSG00000234062, OR10J6P, ENSG00000260341, LOC100507250, XPOT, TUBA8, CATSPER1, ACAP3, GMNC, AC008764.5, USP16, ENSG00000280429, LINC00479, DENND5B, RNVU1-31, FAAP20, PTGFRN,
CSTB, CD99, ZBED4, DCUN1D3, PATJ, SNRNP70, RPL23AP82, HOMER3, FBLN1, AC020978.5, MYO19, N4BP2, AC027088.2, ANAPC5, AC093157.2, SERINC4, MCEE, EIF2S1, COMMD3-BMI1, ENSG00000235510, NPEPPS, NAV2, UCHL1, SNORD114-11, OTUB1,
KCNK5, AL020996.1, TMEM130, VAMP4, FUCA1, HOTAIR, ANKRD13C-DT, NFKB1, CLPTM1L, CNIH1, AC007849.1, EIF4E, CHROMR, JMJD1C, TTC39C-AS1, POLR2J3-UPK3BL2, PDPR, NR1H4, AL158801.3, PRAF2, CDH18, FRMD4A, PCOLCE, LANCL1, ENSG00000259059,
GAR1, PRKAG3, BMP7, MAPK8IP3, SYDE1, ENSG00000277511, ANK2, LRRC52-AS1, LOC124902629, KMT2C, GUSBP2, CRYBG2, HSF2BP, SAE1, CXXC4, METAP1D, MACC1-OT1, LINC01555, DDX46, VMA21, PPP5D1P, RN7SKP295, PER2, ZEB1, EVA1A-AS,
ENSG00000265946, KRTAP20-4, BHLHE40, CCDC12, EMB, SLC33A2, ENSG00000253861, PGM1, MIR4515, SPATA46, CFAP65-AS1, TMCO4, ENSG00000229399, ZNF148, ADAMTSL1, ENSG00000274874, RNPEPL1, ALDH3B1, ENSG00000256725, MAST3, LOXL3, DCN, MARCHF4, TRPM8, LOC105373757,
ENSG00000267239, DNAJC18, ENSG00000213735, LITAF, RPL10P17, LIMK2, MANF, PRDM6, FOXQ1, PPM1H, SGSM2, AL135786.2, HOXD11, MCTP1, AC010761.2, ETFBKMT, AC008440.3, VILL, ZNF605, SLC5A12, GAS2L1, AL591222.1, TSPAN14, C10orf88, SLC25A51,
ENSG00000269303, AL122010.1, SNX31, RPL19P4, G6PC3, LOC124901582, ZCCHC9, LINC03095, LINC02243, B3GALT9, HOXA6, ETV4, HIGD2B, MCM4, RPE, DCLRE1A, ZNF480, LINC01354, ENSG00000253111, OPA3, AL139412.1, ENSG00000249738, LIG3, YDJC, GALNT3,
MAOB, BLTP3B, AVPR2, CAV2-DT, MSX2, S1PR1, FKBP14, ADGRG6, C17orf67, AC118553.1, ITPRID1, MAP3K20, HPCAL1, SRPX2, MORC3, ZMIZ1, LINC00216, ECH1, AC016876.3, API5, ENSG00000256966, SMARCC2, PYM1, DUSP10, SH2D2A,
CRTC3, PGBD5, ACTG1P25, HISLA, HDGF, AC117522.2, SNORD114-31, SEMA3E, CBX8, SLC10A3, ITGA2, FLJ33534, AC100830.2, ISL2, AC096734.1, ASAP3, ZAR1L, UBE2L6, AC004477.3, LOXL1, WHSC1L2P, CFAP54, LMF1, BTG1, PHGDH,
ARMC1, RPRD1B, TEX14, KRTAP1-5, SLC39A6, YBX1, CLN3, GALNT6, ENSG00000233483, AL627171.1, CIITA, CNOT11, HOXC10, FJX1, ENSG00000248121, ENSG00000273270, EFCAB7, HOXB3, APLF, KIF26B, SETD6, SLC71A3P, GDF5, NGFR, URGCP-MRPS24,
ENSG00000240875, B3GNT7, RRAGC, ENSG00000256083, SP3, SLC26A7, ACOT2, EBNA1BP2, AC087289.2, AC005540.1, TBL2, AC004231.3, ASB9, PRRX1, AC013652.2, ENSG00000264772, PKIG, ENSG00000266929, YES1, ENSG00000235237, SEC24B, CFAP276, B4GALT1, FAM111A, RNU6-1158P,
PDCD2, AL031665.2, NET1, XK, CNIH4, GRIN2A, FOXK1, AL133346.1, FOXA3, LINC00609, ZNF816, TMEM33, AC009093.4, TAB3, ZNF274, KCTD3, ENSG00000224459, DRAM2, DRD2, OXCT1, BORCS5, ENSG00000283352, EMILIN2, PCDH7, COCH,
CCDC78, PREB, RAB7A, JAZF1, ADAMTS14, ENSG00000196085, SCAANT1, MT-TQ, DPH5, NUDT16-DT, RPS29P22, MIR130AHG, KLK12, LRG1, TCN1, ENSG00000234690, ENSG00000269516, TBC1D30, RFFL, AP000477.1, SCNN1A, ENSG00000227096, CDK5R1, CPED1, AL133396.2,
SHB, SPRYD4, UCN2, ENSG00000267001, RAD21-AS1, KRT16, SACK1B, FAM168A, STX16, ENSG00000281656, HEY1, LINC02288, ENSG00000271251, CD83, ZNRF1, YLPM1, RDH5, NR1H3, OSBPL6, ABHD11, ENSG00000256155, LRTM1, BTBD3-AS1, PCBP2, NSD3,
GLIPR2, CORO2A, RNA5SP480, DTHD1, IKBKE, POT1, DGAT2, LINC00471, NKAIN4, AC117394.2, RNF150, SPTLC3, NUCB2, COMTD1, ENSG00000251675, AL450992.1, FRG1, RNF180, AL133387.1, ALPP, SYVN1, SCLY, EPB41, LINC02343, LINC02985,
DNAJC27, SH3PXD2A-AS1, AC096631.1, GCOM1, ENSG00000273184, CHMP1A, PON1, PRKG2, SLC25A5-AS1, PCBP1-AS1, RABL3, RBM15, SDCBP2, TBC1D13, EIF2B3, GSX2, ENSG00000280326, MSX1, CDC42EP4, C1GALT1, PEF1, ENSG00000253549, LINC03062, RUVBL1, RNA5S17,
NTN3, SLC25A1P5, GNAQ, FAM111B, PRKG2-AS1, NIPAL2, AL359706.1, TADA2A, ARRDC2, BCAS2, CABLES2, ATAD2, SNORD104, UGGT1, AC084782.3, C3orf70, PDIA4, AL357033.3, SLC46A1, HOXA-AS3, GNPDA2, SMIM10L2A, LGMN, CHRM3, PWWP3A,
ENSG00000233516, ENSG00000272146, ENSG00000249494, USP3, PPP1R9B, TARS3, CA5B, GNS, CFAP57, AL353622.2, AL392172.1, PLAC8, RPL36, ENSG00000233707, LOC101927588, RN7SL30P, FKBP9, ITLN2, GART, TRAF3IP2-AS1, CPNE7, ENSG00000231196, RNA5SP322, LINC02845, TOMM5,
ENSG00000260342, EMX1, AC008080.3, ENSG00000255583, IGFL4, SMARCA5, AC137630.3, CRISP1, MCF2L, AC007216.2, NMRAL1, AC099063.1, CNOT8, ARHGAP29-AS1, ENSG00000280406, SPTBN5, HECW2-AS1, Z82217.1, ENSG00000224312, MIR6715B, ENSG00000267561, RPL35A, AIMP1, YPEL4, CDK12,
LINC01074, GDPD1, ENSG00000167807, ENSG00000275372, LLGL2, HIPK3, LRP5L, CARD19, OCIAD2, AIDA, MOCOS, CACFD1, ENSG00000255369, ENSG00000239696, MSC-AS1, ECHDC2, ARB2A, AARSD1, LINC03143, PCBD2, NQO1, LZTFL1, PAM, CNOT4, BDP1,
ATXN2L, TMPRSS7, AC092140.1, BPHL, ZNF619, APTX, AC090260.1, AC007879.1, CIAO3, GNG12-AS1, ZNF594-DT, ENSG00000259983, AC005154.3, CDK5RAP1, GINS1, ENSG00000230710, MID1, KCNC3, MCM9, USP54, CIZ1, AC144450.1, TRIR, SH3TC2, TMEM132B,
C7, KRT86, AC013401.1, CROCCP2, MIR4425, LINC01910, F8, AL683887.1, NREP-AS1, AC009975.2, AL359745.1, ENSG00000281808, C10orf95-AS1, WDR25, SNAI2, CTSC, ENSG00000227573, PTBP1, KLF16, ECI2, ZNF398, ZNF420, MRO, NUBP1, MPG,
SLC41A1, BBIP1, ENSG00000279002, ENSG00000258728, LOC101927557, LOC101927793, CASC11, DSE, GDE1, MON1A, ENSG00000227014, FST, RNU6-324P, NKIRAS1, ENSG00000229473, ENSG00000256825, FGF18, PLA2G6, GTF2H3, PARL, MOCS1, STK36, LOC124904795, SPPL3, TNIP3,
PTDSS1, CPLX3, AP001160.2, KIF17, CEP97, AC055717.2, PLBD1, MSN, DHX57, MIR4999, AJAP1, TUBB, RPS6KB2, BRINP3-DT, TMEM94, TASOR2, NECTIN2P1, SLC35B2, MTCH2, RN7SL446P, ENSG00000279076, LOC105369885, TM7SF3, COA4, COMMD1,
LINC00886, GALNT12, AC026202.2, AC004801.3, RREB1, TLL1, DTYMK, ZNF784, MYOM3, YIF1B, NAALADL2, MPP4, CALHM4, UBB, NUP155, ANKRD11-AS3, ZPLD1, SLC17A4, AKAP11, ASNSP1, ROBO1, MIR7155, TUSC3, B9D1, ATAD2B,
ATP5F1E, ANKRD28, TP63, COL4A5, VEZT, SNORA7A, RCBTB2, AC073288.2, CHN1, PTPN14, SPIN3, ZNF491, ANTKMT, VIM-AS1, ARFGEF3, WNT2B, CFAP20, UBE3D, ENSG00000220412, AC015802.5, HERC1, LEMD3, SPMIP10, AL160290.1, HMGCS2,
RN7SL521P, SNHG8, UPF1, CXCL8, SLAIN2, TRIB2, GPI, CRYM, FMR1-AS1, ZNF827, AC092567.1, MIR760, AC009229.1, ENSG00000250910, ENSG00000278013, ENSG00000244265, RHEB, ENSG00000259416, ENSG00000279798, MIR3663, MIR374A, MRGBP, NEU1, SEZ6L2, NUAK2,
ENSG00000230438, H3P42, HLA-DQB1, CT62, TP53BP2, ZFAND2A, OSBP2, TSSC4, MT-ND2, GNA11, ENSG00000235415, ARL6IP1, NFATC4, ZNF764, ATP13A3, HDLBP, AC090409.1, ADD3, LOC124902847, ABCA12, ARMC2, ZNF641, EPHA3, AL137224.1, ENSG00000246283,
SNORD114-2, CCZ1P1, RHOQ, C6orf89, RPL22, FBXW8, ANO10, TPR, MAP1S, AC008897.2, AC092720.1, ENSG00000224579, GPSM1, PPP1R13B-DT, PRKAG2-AS2, SKIC8, NFATC2, MAP1A, CPEB2-DT, BAZ2B, ZMYM1, ZZEF1, ENSG00000257489, FASTKD5, DMBT1,
ENGASE, GPX1, RMDN2, PIGW, ZNF438, ENSG00000230434, VTCN1, CRAT, FBXO8, SH3BGR, PABIR2, PLPP3, FKBP2, SPRY2, RNU4-12P, NCOA2, BOLA1, MT-TN, BLOC1S2, SNAPC3, TRMT61A, PTPN4, LMO7, LOC100420066, WDR45B,
CACNA1A, LINC00601, DPYS, WEE1, MIR135B, AL034349.1, BMI1, NOL3, TSEN54, TMEM120A, ENSG00000267737, MIR4799, CLNK, POLK, NOC3L, NAPEPLD, C2orf76, MARCHF10, ARL17A, OTULINL, ENSG00000188002, AL357673.2, MIR8074, AC005342.1, LRRC42,
ENSG00000239944, RNU6-807P, SNHG12, RNU1-138P, GPSM2, ENSG00000213087, LINC01124, AC103591.3, PDCD6IPP1, HIVEP2, MIR4276, APTR, NAA30, PPP1R3G, RNF130, CAMKK1, DYNLT2B, LRP11-AS1, OR2Q1P, ENSG00000250573, ZNF585B, PRECSIT, KRT87P, SLC37A3, CD160,
NCOR1, ENSG00000270344, FOLR1, LOC100131496, TSFM, ENSG00000230530, ENSG00000231916, FAM86HP, APRT, SUV39H1, RNU6-800P, ZNF500, ENSG00000280453, KLHDC3, ENSG00000237553, EWSR1, RNU6-273P, NOTUM, ATP7A, LOC124906892, ST6GALNAC2, DSP-AS1, PUM2, SPG11, A1CF,
AC107241.1, AURKAIP1, LINC02055, AC079598.1, LOXL2, LHFPL5, TUB, COL21A1, ENSG00000280178, ZFP62, C15orf61, SPHK1, RUSF1-DT, LINC01108, ANKRD20A5P, GALNT9, ENSG00000264057, SEZ6, ENSG00000227179, ATP6AP2, LOC124901355, NXN, KANK1-AS1, MDH1, ADHFE1,
NHLRC1, SHANK1, CCND1, TGM2, ATP6V1E1, RGP1, SCGB2A2, ENSG00000259060, RNA5SP429, GPSM3, AC087518.1, JUNB, ENSG00000226435, LOC102724877, SMDT1, SACK1E, ADPRS, TOMM40L, RDX, HAGHL, LINC02098, OVOL2, NME9, ENSG00000249956, SCGB2A1,
TMPRSS11E, ENSG00000256803, RPL37A-DT, AC026202.3, GATA6, MTG1, GALM, ENSG00000249849, SLC16A3, ODC1, PSMA7, AC093503.1, CHRD, SOX2-OT, MCMDC2, GALNT4, TUFMP1, SHE, LSM11, RPL18P10, MRM1, MCMBP, RALGDS, CTTNBP2, AP4M1,
ENSG00000250654, CREB3L1, RYK, EIF6, NKAP, EXTL3, YARS1, ZSCAN12, POLR1H, PARPBP, SFT2D2, STAG3L5P, EMC10, UPK1A, ORAI1, AC083836.1, PBX1, MYOZ3, U2AF2, POM121C, ENSG00000279264, AC127496.3, VSIG10, RAB2A, MIR4264,
DDC, ATP2A2, KDM4C, LOC124900476, ENSG00000260249, LAMA3, SETD5, LNX1, ATP8B1-AS1, ACAD8, CDKL4, ATP5IF1, RTCA, ASPM, RALGPS1, HPS6, STK3, CDC42EP3, TLE6, PLD6, AC067747.1, PSMA3-AS1, ENSG00000260910, ARHGAP27, ENSG00000267121,
TCAF1, DELEC1, DUS1L, AC147067.1, ACE, LDAH, MTREX, AC104564.5, NEK8, AL592146.1, AL121890.5, UBE2I, ENSG00000225513, B3GNT5, ENSG00000227110, RPL32, ME2, LINC02541, ENSG00000237637, PKHD1L1, TTC39A-AS1, FBXO4, COX10, HDAC4-AS1, ENSG00000217643,
CNTN2, LINC02380, IL6, MROCKI, NUP205, THAP1, RBMS3-AS3, FBXW2, RNU4-86P, AC090679.2, BTBD3, SMPD4, CCDC162P, NOP9, LMOD3, AC006058.3, ZBTB17, FAM234A, MTF2, GALC, VNN2, ABCA6, DHCR7, MT-TD, ENSG00000264070,
ENSG00000267340, CTNNAL1, MIR587, COPA, AC016822.1, AC092944.1, LOC105372988, RHBDD3, TSPEAR, PSMD11, EVPL, ENSG00000231700, ENSG00000213170, USP15, LOC105372424, ECSIT, B4GALNT3, SPAG1, AL022157.1, U62317.1, PSME1, FERMT1, AC009570.1, TMEM243, P2RY2,
AP001043.1, CS, ANGPTL6, GARIN1B, TSPAN12, MT-TA, ALKBH5, ENSG00000227775, SFTA3, RFX2, RN7SKP106, PPP3R1, MAGED2, YBX3, ENSG00000223741, ZMYM2, AL353803.5, AC243965.2, ENSG00000225746, SLC39A13, ADARB1, ATF5, SSX2IP, PTK2B, AC068418.1,
MIR3934, ENSG00000196096, CH25H, HLTF, SLC16A7, MCC, EID1, PTP4A1, DMAC2L, SLC38A11, SSR1, MIR548P, ETNK1, PKM, HNRNPLL, LINC02791, SCIN, RBKS, C20orf141, AF233439.2, RNU7-59P, ENSG00000267598, CNTD1, LTC4S, RNU4-11P,
DLG5, CCDC33-AS1, DDX18, DISP3, DUSP11, CAMK2D, MUC5B, RAB43, QKI, MAGIX, LINC00958, SMARCE1, CORO1C, AKAP9, CXCL9, CENPS-CORT, POLA1, LOC105369515, MIR99AHG, RPS17P6, MROH6, TRAPPC4, AC092422.1, ANK3, OR7E14P,
LOC101927259, MBD3L1, PELP1, PAX9, MIR4736, C1orf159, ENSG00000251583, FLNB, TSC1, CDH5, ENSG00000231069, MYDGF, FAM131C, ZFP69B, BMPR1B, DNAH12, GCN1, DPH6, SPMIP4, NDUFV2-AS1, UGT8, AC092807.2, AMIGO2, ENSG00000277757, TMPRSS3,
TIMM50, APOM, PDCD6IPP2, LOC101928389, RNU6-161P, MIR3678, AP003128.1, AC027801.3, ENSG00000232117, NIBAN1, APOO, SMARCA2, LOC105370532, STAC, CNGA3, FAM120C, NNT, ATG5, OSGEPL1, HIF1A-AS3, GORAB-AS1, ENSG00000120341, F11R, TTLL11-IT1, MIR7976,
ENSG00000226822, TFCP2, PFKFB1, ZEB2-AS1, BEST3, RPL14P3, DENND3-AS1, MT-TM, YKT6, MIR17HG, TRGC1, MTA3, LOC124903420, LINC02026, ZNF593, ZNF408, TBCC, DCXR, SP140, MAG, SSC5D, RERE, ZNF674, PAFAH1B3, SNORD113-9,
GOSR2, AL139420.2, ENSG00000219993, EPGN, ARID1B, LINC02815, PLK2, LOC101927608, EPHA4, NAPG, C1orf185, BUD13, ENSG00000279029, CD164, ENSG00000240006, DTX3, AL360268.2, GRK6, GNPTG, AC016405.2, MAPK12, AL592166.1, IL20RB, LOC102724087, LOC124903372,
ENSG00000248278, CYP51A1-AS1, AGPS-DT, BCAS1, FZD2, ENSG00000251682, ENSG00000279056, ATP6V0B, NCAPG2, TPM1, RWDD4, SLC26A5, CEMIP, RICTOR, CNEP1R1, ENSG00000267375, CNOT9, HLA-V, ATP6V1D, LINC00939, ARHGEF2, ENSG00000188223, ETNPPL, PSMB6, ENSG00000255892,
KDM3A, ADAP1, DPH5-DT, RPS6KA5, METTL18, SSR4P1, NFIX, DPAGT1, KCNJ9, TEX36, PYCR1, GUSB, FNBP1L, SLC38A12, LINC02257, AL121612.1, SLC22A16, XRN1, RPL36A, ARHGAP11B-DT, FAM86FP, PRSS36, SSUH2, ABHD14A-ACY1, RAG1,
STT3B, AC126763.1, CNP, RNVU1-3, MIR4466, FGF9, DROSHA, TTC22, DUSP12, RRN3, ALG1, RITA1, FAS, LNPK, AC084871.1, GUCY1A1, LMF2, ENSG00000229715, TSPAN4, ENSG00000279446, TLR9, ROCK1P1, ENSG00000182621, BRINP2, NUCLEOLIN,
ENSG00000227773, RPL7AP6, LOC124905134, ENSG00000260860, KCNJ2-AS1, TGFB1, AL033528.2, GNPDA1, TRIM6, CHILL1, ENSG00000111780, PLEKHG1, BDH1, PTPRM, AC078880.1, CEP104, VPS39, FBXO44, HMGXB4, TTF2, TIMM21, FLRT3, RN7SL258P, AC105345.1, GPS1,
KATNAL2, TRAK2, SLC25A40, AL392089.1, ENSG00000256377, TTC41P, AC104461.1, TNS1, LOC124900179, ABHD6, LINC02932, MAPRE2, AL442128.2, METTL14-DT, MAT1A, FAM13A, MYG1, AC099542.1, ANKRD52, DNAJB11, RNF19A, LINC01567, MIR635, CNNM4, ENSG00000258446,
RIPK2, ENSG00000256950, MKNK2, KIAA2012, AC093424.1, ENSG00000253227, MTERF3, DAB2IP, PRICKLE3, MTHFSD, RTN4IP1, ENSG00000224671, FBN1, PPA2, RNU6-20P, TMEM187, ENSG00000235501, ANLN, PIK3R1, BRD7, STK17A, SREBF1, SLC30A7, SCN8A, REEP5,
CYP27A1, WNK1, RNU7-27P, KSR1, TCEA2, NAMPT, EHD1, EWSAT1, CYTH1, GNPTAB, FAM89A, ENHO, AP001178.3, ZNF331, ENSG00000283245, NEK9, MIR4500HG, AMZ1, MIR1289-1, ZBED3-AS1, CA5BP1, FSAF1, TOMM22, PBX1-AS1, RNU6-1067P,
DDX51, PCNAP4, PRR25, RBMS2, AQP4, ENSG00000280265, BPI, IRF2BP1, AP000821.1, ENSG00000233246, TAF1, CDK13, RN7SL653P, SETMAR, AC011450.1, BABAM2, FLI1, VAV1, GLRX, PHKG1, CCNDBP1, TRPC6P7, SCN1B, KRT75, EMC1,
CXCL13, CPAP, AC008735.2, SLC35B4, POLR1G, MED30, RAET1K, ADAM32, CDK5R2, ADCY9, RNU6-433P, PARP9, MIR22HG, RCC1L, LINC01739, MAP3K8, IL12B, MIR489, ENSG00000257599, TMEM275, CAMKMT, ENSG00000237864, MIR4530, VXN, RPL34P29,
WDR64, ENSG00000265342, HCG20, AC012363.2, RNU6-89P, B3GALT5-AS1, LGALS1, RPL24, SIGIRR, ACSL5, ZNF596, NRM, ARL4A, TMEM9, DNAAF5, ENSG00000279960, PPTC7, FZD1, STARD10, ABRAXAS1, AC055811.1, MT1F, KIF18B, ENSG00000250115, GRID1-AS2,
PDZK1, CRISPLD1, ENSG00000232559, COA5, ZNF572, SPDL1, FRMD3, HLA-F, ZC2HC1A, ENSG00000213888, FAR1, RN7SKP30, AC063962.1, CST7, BLOC1S5-TXNDC5, PIP4P2, CPNE5, AL117378.2, SP140L, DDHD2, LYPD5, CBLN2, CLEC9A, CYP24A1, LTF,
PDCL2P2, GTF2IP12, ARRDC1-AS1, MBD5, AC079380.1, SMIM2-AS1, AGFG1, SLCO3A1, TLR4, BTBD10, C1orf21, PEX19, PLSCR1, PDHX, GDPD5, RN7SL2, AC007950.2, MAN1A2, LOC105374780, ENOSF1, PABPC4, TPRG1, BEX3, ABCB7, RNA5SP334,
RIN2, USP32, AL731577.2, EXPH5, SENP8, AC008764.6, CTR9, ENSG00000253582, ENSG00000232104, ENSG00000273189, COMMD4, MRPL15, ENSG00000273155, RNF32-DT, ENSG00000272896, ANKRD36, SVIL-AS1, LIN9, FAM53B, ATP6V1G3, ENSG00000233737, C1QTNF9, AL160411.1, GSTA9P, LOC101929413,
ENSG00000215006, MIR6775, ENSG00000259088, ENSG00000237094, CLDN10, RGS14, LENG8, RPL13AP17, RRS1-DT, HEY2-AS1, SPTAN1, MAP3K5, CD46, PHKG2, COPS6, KLHL24, LINC01444, ABLIM1, ENSG00000248227, MYZAP, PDGFRA, DOCK5, MTA3P1, AC009509.2, ENSG00000219368,
LINC02029, LOC124900268, HOXC4, SYT8, MGAT5B, NME7, TRAV12-2, HRK, SBDS, OSGIN2, AL049775.2, UQCC6, CCDC137P1, RPA1, ZCCHC8, CACNB2, RPL26L1-AS1, CIP2A, TRIL, AC008897.3, SNORD56B, PGAP6, FRMPD2, ENSG00000257520, RNA5SP89,
WDR12, KCNN2, ENSG00000248275, MCF2, NEGR1, AC123595.2, LINC00316, AC093083.1, TKT, CYP7B1, MRPS35, ENSG00000185168, NEXN-AS1, RNU6-1322P, LACTB, ATIC, WNT5A, MEPCE, ERVW-1, DTWD1, AL022724.2, ENSG00000256982, MT2A, MXI1, RN7SL169P,
LRFN4, GGTLC1, DLG4, AL589990.1, ZNF652, GOLGA8A, PSMD1, ENSG00000260657, ENSG00000256237, LOC124900426, ENSG00000258184, LINC01549, ETFDH, NOC4L, ENSG00000274594, CPSF4L, AL160408.4, CSNK1E, HSCB, AC087521.3, CSPP1, ENSG00000279613, CHRNA1, ENSG00000259144, PHF13,
ICAM5, SLC35A1, ARHGEF1, ENSG00000255921, SLC25A45, ATXN7L3, TECR, TMEM171, NUDT9, RP9, NHSL3, MPHOSPH10, PRKCH, MAMLD1, RN7SL854P, MCCC1, POFUT2, SNORD61, S100A4, TRIM26, IL6R, TRPC6P5, AC011840.3, ICE1, LACC1,
QSOX2, USP25, KDM5B, NPM1, SNORA21, MKRN1, NFKBIA, CORO1A, TMC6, ENSG00000253512, ENSG00000280139, KLRC1, TSC22D2, LINC02615, DYNC2I2, LINC02261, KRTCAP3, ITPR2, MFGE8, KRT4, PGAM5, MECP2, UTRN, AL513321.2, SNX5,
UBE2B, ENSG00000266013, AC005746.2, LINC02851, ENSG00000257818, DNAAF3, CHRM4, FYN, MIR596, AL008718.2, CRISPLD2, ARID2, CHST11, ENSG00000254791, DECR1, LINC01502, CLDN12, ARPC2, CARNMT1, SP7, ABCB8, ENSG00000273674, DMXL1, LINC01031, PYROXD2,
DRAM1, THUMPD2, TADA3, SRP9, BCO2, NQO2, ENSG00000227363, AL356310.1, ENSG00000279311, ENSG00000197099, PPP2CB, EFL1, BUD23, DCUN1D2, ZNF703, GIRGL, SNORA17A, GBA2, HCST, SEC13, RNU7-156P, LOC105371006, AC243585.2, ENSG00000271361, SHANK2,
SSBP3, RN7SL418P, AC097478.3, IL1R2, TMEM255B, LINC02579, RPS14P6, AL096828.2, TACO1, IFT56, HOXC6, SNORD12C, NAT2, LGALS9C, MAFB, SLC75A1, NUSAP1, JCAD, CREM, EEA1, RNU6-853P, ENSG00000234170, KBTBD11, KLK13, PAK4,
SCARB1, USE1, ARHGAP42, LINC01550, KRTAP13-2, PRKAR2A, RPS14, ENSG00000233825, AKT1, NXPE2, NPTX2, ARHGEF38, IL7R, STAP2, ABHD2, PRRC2B, LOC389602, NELFB, LINC02945, YAP1, H2AL3, PGLYRP2, ARL8B, RAD51C, NFASC,
CYP39A1, ENSG00000226412, SAA2-SAA4, LOC102724768, SHLD2, ENSG00000213644, ENSG00000270252, ENSG00000249245, ENSG00000279781, ENSG00000226972, CREG2, TDRD7, ARID4A, RNF216, ENSG00000279809, SNORA38, NR4A3, RUBCNL, ENSG00000231856, CALM1, SNAI1, ERGIC2, RPL26L1, KAZN, AL049775.3,
CHKA, GUSBP1, CCDC180, ENTREP1, AP003419.2, RNF138P2, TRMT112, ATG7, MYO9B, CD52, MRPS6, ENSG00000247699, CASTOR3P, RCOR1, AC134043.2, ENSG00000228933, PRRG4, ATP11C, ENSG00000278451, TPD52, MIR3190, VWA7, IVNS1ABP, ENSG00000233937, KRTAP21-3,
ENSG00000248766, EMP2, SEPTIN6, SULT1B1, CLDN23, LOC124900522, PRSS22, LINC00629, MAST2, ULK3, SNTB2, AC138360.1, PPP1R18
